# cib1

Organism: Homo sapiens
Source: Harmonizome dataset GeneRIF Biological Term Annotations
Set type: biological term
Association: gene-biological term associations from literature-supported statements describing functions of genes
Measurement: association by literature curation

calcium and integrin binding 1 (calmyrin). This gene encodes a member of the EF-hand domain-containing calcium-binding superfamily. The encoded protein interacts with many other proteins, including the platelet integrin alpha-IIb-beta-3, DNA-dependent protein kinase, presenilin-2, focal adhesion kinase, p21 activated kinase, and protein kinase D. The encoded protein may be involved in cell survival and proliferation, and is associated with several disease states including cancer and Alzheimer's disease. Alternative splicing results in multiple transcript variants. [provided by RefSeq, Apr 2013] (NCBI Entrez Gene Database, 10519)

Genes (9):
SPHK1, PAK1, GAPDH, AKT1, ITPR1, EFNA2, PIK3CA, CIB1, PLK3
